Organism: Danio rerio
Source: Alliance of Genome Resources disease annotations
Evidence codes: IEA electronic annotation

Associated genes (1):
- ucp3 (uncoupling protein 3): implicated via orthology, IEA based on UCP3 (Hsa)

Disease: hypocholesteremia
A disease of metabolism characterized by resence of abnormally low (hypo-) levels of cholesterol in the blood (-emia).
Identifier: DOID:0061212
Synonyms: hypocholesterolemia
Parent terms: is a Dyslipidemias
